Organism: Macaca mulatta
Source: Gene Ontology annotations
Aspect: biological process
Evidence codes: IEA electronic annotation

Genes annotated directly (1):
- CD84 (CD84 molecule): involved in, IEA

GO term: negative regulation of interleukin-18 production
Any process that stops, prevents, or reduces the frequency, rate, or extent of interleukin-18 production.
Identifier: GO:0032701
Synonyms: down regulation of interleukin-18 production; down-regulation of interleukin-18 production; downregulation of interleukin-18 production; negative regulation of IL-18 production
Parent terms: is a negative regulation of cytokine production; is a regulation of interleukin-18 production
Regulates: negatively regulates interleukin-18 production
